# relaxation of skeletal muscle

Organism: Homo sapiens
Source: Gene Ontology annotations
Aspect: biological process
Evidence codes: IBA biological aspect of ancestor; IDA direct assay; IMP mutant phenotype

A process in which the extent of skeletal muscle tissue contraction is reduced. Muscle relaxation involves the removal of calcium from the cytoplasm to the sarcoplasmic reticulum lumen through the action of Ca2+ ATPases.

Genes annotated directly (3):
- ATP2A1 (ATPase sarcoplasmic/endoplasmic reticulum Ca2+ transporting 1): involved in, IDA PMID:8841193
- KBTBD13 (kelch repeat and BTB domain containing 13): acts upstream of or within, IMP PMID:31671076 | involved in, IBA
- KCNJ2 (potassium inwardly rectifying channel subfamily J member 2): involved in, IMP PMID:11371347

Identifier: GO:0090076
Parent terms: is a relaxation of muscle
